GO term: DNA replication checkpoint signaling
Species: Saccharomyces cerevisiae S288C
Database: Gene Ontology annotations
Description: A signal transduction process that contributes to a DNA replication checkpoint, that prevents the initiation of nuclear division until DNA replication is complete, thereby ensuring that progeny inherit a full complement of the genome.
Identifier: GO:0000076
Synonyms: DNA replication checkpoint; signal transduction involved in DNA replication checkpoint
Parent terms: is a DNA integrity checkpoint signaling
Child terms with annotated genes: mitotic DNA replication checkpoint signaling (10)
Aspect: biological process
Evidence codes: IBA biological aspect of ancestor; IEA electronic annotation; IGI genetic interaction; IMP mutant phenotype

Genes annotated directly (8):
- GLC7 (type 1 serine/threonine-protein phosphatase catalytic subunit GLC7): involved in, IGI with HTA2 PMID:19884341; IGI with HTA1 PMID:19884341; IGI with RAD53 PMID:19884341; IMP PMID:19884341
- TOF1 (Tof1p): involved in, IMP PMID:12944972; IBA
- DDC1 (Ddc1p): involved in, IBA
- CSM3 (Csm3p): involved in, IEA
- RFC2 (replication factor C subunit 2): involved in, IMP PMID:9671499; IEA
- MRC1 (chromatin-modulating protein MRC1): involved in, IMP PMID:11331602; IMP PMID:11715016; IMP PMID:12944972
- CCR4 (CCR4-NOT core exoribonuclease subunit CCR4): involved in, IGI with TEL1 PMID:17158920; IGI with MRC1 PMID:17158920
- DPB11 (protein kinase activating protein DPB11): involved in, IMP PMID:10097122

Further genes annotated to more specific terms (8):
- CDC7 (serine/threonine protein kinase CDC7)
- DBF4 (protein serine/threonine kinase activating protein DBF4)
- DNA2 (bifunctional ATP-dependent DNA helicase/ssDNA endodeoxyribonuclease DNA2)
- MEC3 (Mec3p)
- POL2 (DNA polymerase epsilon catalytic subunit)
- RAD24 (Rad24p)
- SLD2 (Sld2p)
- SLD3 (Sld3p)
